# L-cysteine transport

Organism: Saccharomyces cerevisiae S288C
Source: Gene Ontology annotations
Aspect: biological process
Evidence codes: IBA biological aspect of ancestor; IDA direct assay; IMP mutant phenotype

The directed movement of L-cysteine into, out of or within a cell, or between cells, by means of some agent such as a transporter or pore.

Genes annotated directly (2):
- YCT1 (Yct1p): involved in, IDA PMID:17435223; IMP PMID:17435223; IBA
- MUP1 (Mup1p): involved in, IDA PMID:11330701

Identifier: GO:0042883
Parent terms: is a sulfur amino acid transport; is a neutral amino acid transport; is a L-amino acid transport
Child terms with annotated genes: L-cysteine transmembrane transport (1)
